Relations of Homo sapiens CCDC171 in curated interaction databases, through Pathway Commons

CCDC171 interacts with ANLN (BioGRID) [PMID 31586073]; CRY1 (IntAct) [PMID 23133559]; HSP90B1 (IntAct/BioGRID) [PMID 30021884]; KIF20A (BioGRID) [PMID 31586073]; S100A10 (IntAct/BioGRID) [PMID 30021884]; VIRMA (BioGRID) [PMID 29507755].